Organism: Homo sapiens
Source: miEAA, GO Annotations indirect mature

microRNAs (96):
hsa-miR-582-5p, hsa-miR-219b-3p, hsa-miR-1200, hsa-miR-1273h-5p, hsa-miR-544b, hsa-miR-15b-3p, hsa-miR-6511a-5p, hsa-miR-6086, hsa-miR-6860, hsa-miR-3689c, hsa-miR-615-3p, hsa-miR-498-5p, hsa-miR-873-5p, hsa-miR-3192-5p, hsa-miR-3174, hsa-miR-6747-3p, hsa-miR-506-3p, hsa-miR-4722-3p, hsa-miR-455-5p, hsa-miR-548an, hsa-miR-6785-5p, hsa-miR-6721-5p, hsa-miR-6728-5p, hsa-miR-340-3p, hsa-miR-4253,
hsa-miR-6808-5p, hsa-miR-7851-3p, hsa-miR-5189-5p, hsa-miR-149-3p, hsa-miR-612, hsa-miR-6862-5p, hsa-miR-6893-5p, hsa-miR-7161-3p, hsa-miR-3166, hsa-miR-6779-5p, hsa-miR-3689a-3p, hsa-miR-5186, hsa-miR-6829-3p, hsa-miR-6791-3p, hsa-miR-6836-3p, hsa-miR-1257, hsa-miR-26b-5p, hsa-miR-3187-5p, hsa-miR-4324, hsa-miR-6869-5p, hsa-miR-568, hsa-miR-7152-5p, hsa-miR-3689b-3p, hsa-miR-6827-3p, hsa-miR-30b-3p,
hsa-miR-1910-3p, hsa-miR-550a-3-5p, hsa-miR-1285-3p, hsa-miR-1827, hsa-miR-101-3p, hsa-miR-650, hsa-miR-4684-5p, hsa-miR-660-3p, hsa-miR-302f, hsa-miR-5582-5p, hsa-miR-144-3p, hsa-miR-155-5p, hsa-miR-490-3p, hsa-miR-378a-3p, hsa-miR-6727-3p, hsa-miR-377-5p, hsa-miR-3612, hsa-miR-4311, hsa-miR-6516-5p, hsa-miR-6883-5p, hsa-miR-940, hsa-miR-4279, hsa-miR-548c-3p, hsa-miR-550a-5p, hsa-miR-4257,
hsa-miR-124-3p, hsa-miR-3945, hsa-miR-4790-3p, hsa-miR-7106-5p, hsa-miR-455-3p, hsa-miR-4728-5p, hsa-miR-6780a-5p, hsa-miR-6499-3p, hsa-miR-5187-5p, hsa-miR-3910, hsa-miR-4785, hsa-miR-1271-3p, hsa-miR-2467-3p, hsa-miR-4326, hsa-miR-1976, hsa-let-7b-5p, hsa-miR-486-5p, hsa-miR-550b-2-5p, hsa-miR-6799-5p, hsa-miR-4764-5p, hsa-miR-3714

microRNA set: branched-chain amino acid metabolic process (GO:0009081)
